Organism: Homo sapiens
Source: Rat Genome Database disease ontology annotations
Evidence codes: EXP inferred from experiment; IAGP association of genotype and phenotype

Genes annotated directly (2):
- FXYD2 (FXYD domain containing ion transport regulator 2): EXP from CTD; IAGP from OMIM; IAGP PMID:11062458
- GNB2 (G protein subunit beta 2): IAGP from ClinVar PMID:25741868

Disease: renal hypomagnesemia 2
A hypomagnesemia characterized by autosomal dominant inheritance of hypomagnesemia due to renal magnesium loss that has material basis in heterozygous mutation in the FXYD2 gene on chromosome 11q23.
Identifier: DOID:0060885
Synonyms: autosomal dominant primary hypomagnesemia with hypocalciuria; FXYD2-RELATED CONDITION; HOMG2; magnesium loss, isolated renal; magnesium wasting, renal
Parent terms: is a primary hypomagnesemia; is a renal tubular transport disease
